Organism: Homo sapiens
Source: Probes & Drugs

Targets (11):
- BRAF (B-Raf proto-oncogene, serine/threonine kinase): inhibitor
- CSNK1D (casein kinase 1 delta): inhibitor; biochemical pActivity 5.85
- CSNK1E (casein kinase 1 epsilon): inhibitor; biochemical pActivity 5.76
- MAPK14 (mitogen-activated protein kinase 14): inhibitor; biochemical pActivity 6.13
- NLK (nemo like kinase): inhibitor; biochemical pActivity 6.15
- PKN3 (protein kinase N3): inhibitor; biochemical pActivity 7.51
- RIPK2 (receptor interacting serine/threonine kinase 2): inhibitor; biochemical pActivity 6.61
- SPR (sepiapterin reductase): inhibitor; biochemical pActivity 6.16
- TESK2 (testis associated actin remodelling kinase 2): inhibitor; biochemical pActivity 5.83
- TGFBR2 (transforming growth factor beta receptor 2): inhibitor; biochemical pActivity 5.99
- TP53RK (TP53 regulating kinase): inhibitor; biochemical pActivity 6.16

Compound: SB-710397
